Organism: Mus musculus
Source: miEAA, NPInter mature

microRNAs (5):
mmu-miR-15b-5p mmu-miR-409-3p mmu-miR-6353 mmu-miR-129-2-3p mmu-miR-322-5p

microRNA set: NONMMUG007525
